GO term: positive regulation of skeletal muscle satellite cell differentiation
Species: Rattus norvegicus
Database: Gene Ontology annotations
Description: Any process that activates or increases the frequency, rate or extent of satellite cell differentiation.
Identifier: GO:1902726
Synonyms: up regulation of satellite cell differentiation; up-regulation of satellite cell differentiation; upregulation of satellite cell differentiation
Parent terms: is a positive regulation of skeletal muscle cell differentiation
Regulates: positively regulates skeletal muscle satellite cell differentiation
Aspect: biological process
Evidence codes: ISO sequence orthology; ISS sequence or structural similarity

Genes annotated directly (2):
- Kat8 (lysine acetyltransferase 8): involved in, ISS; ISO
- Mcub (mitochondrial calcium uniporter dominant negative subunit beta): involved in, ISO
